# steroid biosynthetic process (GO:0006694)

Organism: Danio rerio
Source: FishEnrichr library GO Biological Process 2018
Set type: genes annotated to a Gene Ontology biological process

Genes (29):
- ch25h (cholesterol 25-hydroxylase)
- ch25hl1
- ch25hl2 (cholesterol 25-hydroxylase like 2)
- cyp11a1.1 (cytochrome P450 family 11 subfamily A member 1, tandem duplicate 1)
- cyp11a1.2 (cytochrome P450 family 11 subfamily A member 1, tandem duplicate 2)
- cyp11c1 (cytochrome P450, family 11, subfamily C, polypeptide 1)
- cyp17a1 (cytochrome P450 family 17 subfamily A member 1)
- cyp39a1 (cytochrome P450 family 39 subfamily A member 1)
- cyp51a1 (cytochrome P450 family 51 subfamily A member 1)
- cyp7a1 (cytochrome P450 family 7 subfamily A member 1)
- cyp7b1 (cytochrome P450 family 7 subfamily B member 1)
- dhcr7 (7-dehydrocholesterol reductase)
- faxdc2 (fatty acid hydroxylase domain containing 2)
- fdx1b (ferredoxin 1b)
- hmgcra (3-hydroxy-3-methylglutaryl-CoA reductase a)
- hmgcrb (3-hydroxy-3-methylglutaryl-CoA reductase b)
- hsd17b1 (hydroxysteroid 17-beta dehydrogenase 1)
- hsd17b3 (hydroxysteroid 17-beta dehydrogenase 3)
- hsd3b1 (hydroxy-delta-5-steroid dehydrogenase, 3 beta- and steroid delta-isomerase 1)
- hsd3b2 (hydroxy-delta-5-steroid dehydrogenase, 3 beta- and steroid delta-isomerase 2)
- lbr (lamin B receptor)
- LOC100331467
- msmo1 (methylsterol monooxygenase 1)
- sc5d (sterol-C5-desaturase)
- si:ch1073-429i10
- sqlea (squalene epoxidase a)
- srd5a1 (steroid-5-alpha-reductase, alpha polypeptide 1 (3-oxo-5 alpha-steroid delta 4-dehydrogenase alpha 1))
- star (steroidogenic acute regulatory protein)
- tm7sf2 (transmembrane 7 superfamily member 2)
